# cellular response to topologically incorrect protein

Organism: Canis lupus familiaris
Source: Gene Ontology annotations
Aspect: biological process
Evidence codes: IEA electronic annotation

Any process that results in a change in state or activity of a cell (in terms of movement, secretion, enzyme production, gene expression, etc.) as a result of a protein that is not folded in its correct three-dimensional structure.

Genes annotated directly (1):
- HDAC6 (histone deacetylase 6): involved in, IEA

Further genes annotated to more specific terms (63):
- A0A8I3MQ85
- AATF (apoptosis antagonizing transcription factor)
- ABCB10 (ATP binding cassette subfamily B member 10)
- AMFR (autocrine motility factor receptor)
- ATF3 (activating transcription factor 3)
- ATF4 (activating transcription factor 4)
- ATF6 (activating transcription factor 6)
- ATF6B (activating transcription factor 6 beta)
- BAG3 (BAG cochaperone 3)
- BCL7B (BAF chromatin remodeling complex subunit BCL7B)
- CAV1 (caveolin 1)
- CDK5RAP3 (CDK5 regulatory subunit associated protein 3)
- CREB3 (cAMP responsive element binding protein 3)
- DAXX (death domain associated protein)
- DDIT3 (DNA damage inducible transcript 3)
- DERL3 (derlin 3)
- DNAJB12 (DnaJ heat shock protein family (Hsp40) member B12)
- DNAJB14 (DnaJ heat shock protein family (Hsp40) member B14)
- DNAJC10 (DnaJ heat shock protein family (Hsp40) member C10)
- DNAJC18 (DnaJ heat shock protein family (Hsp40) member C18)
- EDEM2 (ER degradation enhancing alpha-mannosidase like protein 2)
- EDEM3 (ER degradation enhancing alpha-mannosidase like protein 3)
- EIF2AK3 (eukaryotic translation initiation factor 2 alpha kinase 3)
- EIF2S1 (eukaryotic translation initiation factor 2 subunit alpha)
- ERLEC1 (endoplasmic reticulum lectin 1)
- ERN1 (endoplasmic reticulum to nucleus signaling 1)
- ERN2 (endoplasmic reticulum to nucleus signaling 2)
- ERO1A (endoplasmic reticulum oxidoreductase 1 alpha)
- HERPUD1 (homocysteine inducible ER protein with ubiquitin like domain 1)
- HERPUD2 (HERPUD family member 2)
- HSPA5 (heat shock protein family A (Hsp70) member 5)
- HSPB8 (heat shock protein family B (small) member 8)
- HSPD1 (heat shock protein family D (Hsp60) member 1)
- HYOU1 (hypoxia up-regulated 1)
- KLHL15 (kelch like family member 15)
- MANF (mesencephalic astrocyte derived neurotrophic factor)
- NFE2L2 (NFE2 like bZIP transcription factor 2)
- OPTN (optineurin)
- OS9 (OS9 endoplasmic reticulum lectin)
- PARP16 (poly(ADP-ribose) polymerase family member 16)
- PARP6 (poly(ADP-ribose) polymerase family member 6)
- PTPN1 (protein tyrosine phosphatase non-receptor type 1)
- QRICH1 (glutamine rich 1)
- RHBDD1 (rhomboid domain containing 1)
- RNF7 (ring finger protein 7)
- RPAP2 (RNA polymerase II associated protein 2)
- SELENOS (selenoprotein S)
- SERP1 (stress associated endoplasmic reticulum protein 1)
- SERP2 (stress associated endoplasmic reticulum protein family member 2)
- STUB1 (STIP1 homology and U-box containing protein 1)
- TM7SF3 (transmembrane 7 superfamily member 3)
- TMBIM4 (transmembrane BAX inhibitor motif containing 4)
- TMBIM6 (transmembrane BAX inhibitor motif containing 6)
- TMTC4 (transmembrane O-mannosyltransferase targeting cadherins 4)
- TSLIG1 (tRNA splicing ligase complex subunit 1)
- UBR4 (ubiquitin protein ligase E3 component n-recognin 4)
- UBR5 (ubiquitin protein ligase E3 component n-recognin 5)
- UFD1 (ubiquitin recognition factor in ER associated degradation 1)
- VAPB (VAMP associated protein B and C)
- VCP (valosin containing protein)
- WFS1 (wolframin ER transmembrane glycoprotein)
- XBP1 (X-box binding protein 1)
- YOD1 (YOD1 deubiquitinase)

Identifier: GO:0035967
Parent terms: is a cellular response to stress; is a response to topologically incorrect protein
Child terms with annotated genes: cellular response to unfolded protein (54); cellular response to misfolded protein (10)
